Organism: Dictyostelium discoideum
Source: Gene Ontology annotations
Aspect: biological process
Evidence codes: IMP mutant phenotype

Genes annotated directly (1):
- regA (cAMP phosphodiesterase): acts upstream of or within, IMP PMID:15752425

GO term: positive regulation of release of sequestered calcium ion into cytosol
Any process that activates or increases the frequency, rate or extent of the release into the cytosolic compartment of calcium ions sequestered in the endoplasmic reticulum or mitochondria.
Identifier: GO:0051281
Synonyms: positive regulation of cytosolic release of sequestered calcium ion (Ca2+); positive regulation of cytosolic release of stored calcium ion (Ca2+); positive regulation of release of stored calcium ion (Ca2+) into cytosol; up regulation of release of sequestered calcium ion into cytosol; up-regulation of release of sequestered calcium ion into cytosol; upregulation of release of sequestered calcium ion into cytosol
Parent terms: is a regulation of release of sequestered calcium ion into cytosol; is a positive regulation of calcium ion transmembrane transport
Regulates: positively regulates release of sequestered calcium ion into cytosol
